pheochromocytoma
Rattus norvegicus, Alliance of Genome Resources disease annotations

An endocrine organ benign neoplasm that arises within the adrenal medulla, releasing epinephrines and norepinephrines hormones that cause either episodic or persistent high blood pressure.

Identifier: DOID:0050771
Synonyms: phaeochromocytoma; pheochromocytomas
Parent terms: is a endocrine organ benign neoplasm
Child terms with annotated genes: paraganglioma (10)
Evidence codes: IAGP association of genotype and phenotype; IEA electronic annotation; IEP expression pattern

Associated genes (10):
- Cdkn1b (cyclin-dependent kinase inhibitor 1B): implicated, IAGP PMID:12036912; IAGP (Cdkn1b<we>) PMID:12036912
- Chga (chromogranin A): marker via orthology, IEA based on CHGA (Hsa)
- Dmbt1 (deleted in malignant brain tumors 1): marker, IEP PMID:17102098
- Hsd17b10 (hydroxysteroid (17-beta) dehydrogenase 10): implicated via orthology, IEA based on HSD17B10 (Hsa)
- L1cam (L1 cell adhesion molecule): marker via orthology, IEA based on L1CAM (Hsa)
- Ret (ret proto-oncogene): marker, IEP PMID:18317952 | implicated via orthology, IEA based on RET (Hsa), Ret (Mmu)
- Sdha (succinate dehydrogenase complex flavoprotein subunit A): implicated via orthology, IEA based on SDH1 (Sce)
- Sdhaf3 (succinate dehydrogenase complex assembly factor 3): implicated via orthology, IEA based on SDH7 (Sce)
- Sdhb (succinate dehydrogenase complex iron sulfur subunit B): implicated via orthology, IEA based on SDHB (Hsa)
- Vhl (von Hippel-Lindau tumor suppressor): implicated via orthology, IEA based on VHL (Hsa)

Further genes annotated to more specific terms (6):
Dlst, Sdhaf2, Sdhc, Sdhd, Slc25a11, Vegfa
